Organism: Homo sapiens
Source: DisGeNET, all sources
Class: Disease or Syndrome

Score below 0.1, mostly text-mined (65):
- KLF1 (KLF transcription factor 1)
- G6PD (glucose-6-phosphate dehydrogenase)
- HBB (hemoglobin subunit beta)
- HAMP (hepcidin antimicrobial peptide)
- CRP (C-reactive protein)
- EPO (erythropoietin)
- HBA1 (hemoglobin subunit alpha 1)
- HBA2 (hemoglobin subunit alpha 2)
- HIF1A (hypoxia inducible factor 1 subunit alpha)
- ITPA (inosine triphosphatase)
- RPS14 (ribosomal protein S14)
- RPS19 (ribosomal protein S19)
- TFRC (transferrin receptor)
- ACO1 (aconitase 1)
- CD47 (CD47 molecule)
- CDA (cytidine deaminase)
- CSF3 (colony stimulating factor 3)
- CD55 (CD55 molecule (Cromer blood group))
- TYMP (thymidine phosphorylase)
- EPOR (erythropoietin receptor)
- ERF (ETS2 repressor factor)
- ETV6 (ETS variant transcription factor 6)
- CBLIF (cobalamin binding intrinsic factor)
- GPT (glutamic--pyruvic transaminase)
- HBG1 (hemoglobin subunit gamma 1)
- HBG2 (hemoglobin subunit gamma 2)
- HMOX1 (heme oxygenase 1)
- HPGD (15-hydroxyprostaglandin dehydrogenase)
- IFNA1 (interferon alpha 1)
- IFNA2 (interferon alpha 2)
- IFNA13 (interferon alpha 13)
- IL2 (interleukin 2)
- IL3 (interleukin 3)
- IL4 (interleukin 4)
- IL6 (interleukin 6)
- IL10 (interleukin 10)
- INSRR (insulin receptor related receptor)
- KIT (KIT proto-oncogene, receptor tyrosine kinase)
- MBL2 (mannose binding lectin 2)
- KITLG (KIT ligand)
- NPM1 (nucleophosmin 1)
- NRAS (NRAS proto-oncogene, GTPase)
- RMRP (RNA component of mitochondrial RNA processing endoribonuclease)
- SLCO2A1 (solute carrier organic anion transporter family member 2A1)
- SPP1 (secreted phosphoprotein 1)
- TP53 (tumor protein p53)
- TRV-AAC1-4 (tRNA-Val (anticodon AAC) 1-4)
- TYMS (thymidylate synthetase)
- VWF (von Willebrand factor)
- PER2 (period circadian regulator 2)
- SCO2 (synthesis of cytochrome C oxidase 2)
- MAEA (macrophage erythroblast attacher, E3 ubiquitin ligase)
- SF3B1 (splicing factor 3b subunit 1)
- BRD1 (bromodomain containing 1)
- GLRX5 (glutaredoxin 5)
- ANO1 (anoctamin 1)
- STEAP3 (STEAP3 metalloreductase)
- QRSL1 (glutaminyl-tRNA amidotransferase subunit QRSL1)
- SLC39A8 (solute carrier family 39 member 8)
- OSR1 (odd-skipped related transcription factor 1)
- SAMD14 (sterile alpha motif domain containing 14)
- STING1 (stimulator of interferon response cGAMP interactor 1)
- KMT5A (lysine methyltransferase 5A)
- MIR144 (microRNA 144)
- RN7SL263P (RNA, 7SL, cytoplasmic 263, pseudogene)

Disease: Anemia, severe
UMLS: C0238644
